AT5G25475 binding targets
Arabidopsis thaliana, Plant Cistrome DAP-seq (O'Malley et al. 2016)

Family: ABI3VP1
Product: AP2/B3-like transcriptional factor family protein
GEO sample: GSM1925003
Assay: DAP-seq on native, methylated leaf genomic DNA
Peaks: 352
Target rule: peak summit from 1,000 bp upstream to 200 bp downstream of the gene start

Genes with a peak near their start (64):
AGL30, AT1G03700, AT1G04850, AT1G07160, AT1G13448, AT1G16770, AT1G22800, AT1G30430, AT1G34040, AT1G49015, AT1G76700, AT2G01023, AT2G01160, AT2G07687, AT2G20515, AT2G24400, AT2G36885, AT2G39630, AT3G16330, AT3G17520, AT3G17530, AT3G49410, AT3G49990, AT4G05497, AT4G08760,
AT4G08867, AT4G11385, AT4G21460, AT4G25740, AT4G35130, AT4G37409, AT5G01015, AT5G01350, AT5G06410, AT5G12930, AT5G13620, AT5G17680, AT5G60990, AT5G61290, AT5G62800, AT5G65240, AT5G66535, AUF1, CDF1, CHLI1, CKA2, CYP79C1, CYP96A15, DOGT1, EDA12,
FLA6, HB1, IMPA-9, MIR834, MIR858a, MLP168, MRPL11, NOL, PHT4;2, SAE2, SK21, SPL5, TI1, WAVE2
